Organism: Danio rerio
Source: ZFIN single-gene phenotypes, by affected structure or process
Aspect: biological process

Genes whose perturbation gives this phenotype (2):
- wt1a (WT1 transcription factor a): (disrupted) li1Tg + MO2-wt1a ZDB-PUB-140712-2; (disrupted) li1Tg + MO2-wt1a (AB/TU) ZDB-PUB-070806-12
- wt1b (WT1 transcription factor b): (disrupted) li1Tg + MO1-wt1b (AB/TU) ZDB-PUB-070806-12

Further genes annotated to more specific terms (20):
abrab anln apol1 brca2 ccnc cd2ap coq8b foxc1a lmx1bb myh9a nphs1 nphs2 osr1 pals1a podxl shroom3 tbx16 tbxta tdgf1 tnnt2a

Phenotype: glomerulus development
The progression of the glomerulus over time from its initial formation until its mature state. The glomerulus is a capillary tuft which forms a close network with the visceral epithelium (podocytes) and the mesangium to form the filtration barrier and is surrounded by Bowman's capsule in nephrons of the vertebrate kidney. The glomerulus is part of the nephron and is restricted to one body segment.
Identifier: GO:0032835
Synonyms: glomerular development
Parent terms: is a animal gross anatomical part developmental process; part of nephron development
Child terms with annotated genes: pronephric glomerulus development (13); glomerular epithelium development (9); glomerulus vasculature development (1); glomerulus morphogenesis (10)
